Organism: Homo sapiens
Source: GeneSigDB
Tissue: Breast
Study organism: Human
Platform: affy_U133A
Source paper: PMID 17999412, GeneList1

Genes (22):
AGL, CAMK2N1, CREBL2, DCPH1, DHX29, DUSP2, GALC, GALNT1, ITGBL1, LAMC2, LGALS8, LUM, PGRMC2, RAB2A, SEL1L, SLC2A10, SPOCK1, STS, TSPYL1, TTC3, UBE2J1, UBQLN2

Signature: Breast_Boersma08_24genes_StromalGenes
TABLE II ? STROMAL GENES DIFFERENTIALLY EXPRESSED BETWEEN IBC AND NON-IBC
